Organism: Homo sapiens
Source: Harmonizome dataset InterPro Predicted Protein Domain Annotations
Set type: protein domain
Association: protein-protein domain associations by sequence similarity to domain signatures
Measurement: association by computational motif search

Genes (10):
SCN3A, SCN9A, SCN1A, SCN7A, SCN8A, SCN2A, SCN5A, SCN4A, SCN10A, SCN11A

Gene set: Voltage gated sodium channel, alpha subunit
Link: https://www.ebi.ac.uk/interpro/entry/IPR001696
